mmu-miR-551b-3p
Mus musculus, DIANA-TarBase v9

Targets supported by HITS-CLIP (13):
- Ahcy (S-adenosylhomocysteine hydrolase)
- Atp5mc3 (ATP synthase membrane subunit c locus 3)
- Calr (calreticulin)
- Ces3a (carboxylesterase 3A)
- Ces3b (carboxylesterase 3B)
- Ghr (growth hormone receptor)
- Msrb1 (methionine sulfoxide reductase B1)
- Ndst1 (N-deacetylase/N-sulfotransferase (heparan glucosaminyl) 1)
- Pcyt2 (phosphate cytidylyltransferase 2, ethanolamine)
- Ppp3r1 (protein phosphatase 3, regulatory subunit B, alpha isoform (calcineurin B, type I))
- Slc37a4 (solute carrier family 37 (glucose-6-phosphate transporter), member 4)
- Smc1a (structural maintenance of chromosomes 1A)
- Syap1 (synapse associated protein 1)
